non-sequence-specific DNA binding, bending
Danio rerio, Gene Ontology annotations

The activity of binding selectively and non-covalently to DNA in a sequence-independent manner and distorting the original structure of DNA, typically a straight helix, into a bend, or increasing the bend if the original structure was intrinsically bent due to its sequence.

Identifier: GO:0044378
Synonyms: DNA bending involving non-sequence-specific DNA binding
Parent terms: is a DNA binding, bending
Aspect: molecular function
Evidence codes: ISS sequence or structural similarity

Genes annotated directly (1):
- sap30l (sap30-like): enables, ISS
